Organism: Homo sapiens
Source: Human Phenotype Ontology gene annotations

Genes with this phenotype in their diseases (9):
- ALG14 (ALG14 UDP-N-acetylglucosaminyltransferase subunit): Congenital myasthenic syndrome with glycosylation defect (ORPHA:353327, frequent)
- ALG2 (ALG2 alpha-1,3/1,6-mannosyltransferase): congenital myasthenic syndrome 14 (OMIM:616228, 1/2); Congenital myasthenic syndrome with glycosylation defect (ORPHA:353327, frequent)
- CASQ1 (calsequestrin 1): Tubular aggregate myopathy (ORPHA:2593, very frequent)
- DPAGT1 (dolichyl-phosphate N-acetylglucosaminephosphotransferase 1): congenital myasthenic syndrome 13 (OMIM:614750, 4/4); Congenital myasthenic syndrome with glycosylation defect (ORPHA:353327, frequent)
- GFPT1 (glutamine--fructose-6-phosphate transaminase 1): Congenital myasthenic syndrome with glycosylation defect (ORPHA:353327, frequent)
- GMPPB (GDP-mannose pyrophosphorylase B): Congenital myasthenic syndrome with glycosylation defect (ORPHA:353327, frequent)
- ORAI1 (ORAI calcium release-activated calcium modulator 1): Tubular aggregate myopathy (ORPHA:2593, very frequent)
- PGAM2 (phosphoglycerate mutase 2): Glycogen storage disease due to phosphoglycerate mutase deficiency (ORPHA:97234, frequent)
- STIM1 (stromal interaction molecule 1): Tubular aggregate myopathy (ORPHA:2593, very frequent)

Phenotype: Muscle fiber tubular inclusions
Unusual regions of densely packed membranous tubules known as tubular aggregates which present as membranous inclusions, derived from membranes of sarcoplasmic reticulum and mitochondria, containing miscellaneous proteins with a variety of enzymatic activities.
Identifier: HP:0100301
Synonyms: Muscle fiber tubular aggregates; Muscle fibre tubular aggregates; Muscle fibre tubular inclusions
Parent terms: is a Muscle fiber cytoplasmatic inclusion bodies
